Organism: Xenopus laevis
Source: Gene Ontology annotations
Aspect: biological process
Evidence codes: IDA direct assay; IEA electronic annotation

Genes annotated directly (2):
- st6galnac6.S (ST6 (alpha-N-acetyl-neuraminyl-2,3-beta-galactosyl-1,3)-N-acetylgalactosaminide alpha-2,6-sialyltransferase 6 S homeolog): acts upstream of or within, IEA
- st8sia1.L (ST8 alpha-N-acetyl-neuraminide alpha-2,8-sialyltransferase 1 L homeolog): acts upstream of or within, IDA PMID:18095347

Further genes annotated to more specific terms (6):
- st3gal1.L (ST3 beta-galactoside alpha-2,3-sialyltransferase 1 L homeolog)
- st3gal1.S (ST3 beta-galactoside alpha-2,3-sialyltransferase 1 S homeolog)
- st3gal2.L (ST3 beta-galactoside alpha-2,3-sialyltransferase 2 gene 1 L homeolog)
- st3gal2.S (ST3 beta-galactoside alpha-2,3-sialyltransferase 2 gene 1 S homeolog)
- st3gal8.L (ST3 beta-galactoside alpha-2,3-sialyltransferase 8 L homeolog)
- st3gal8.S (ST3 beta-galactoside alpha-2,3-sialyltransferase 8 S homeolog)

GO term: glycosphingolipid biosynthetic process
The chemical reactions and pathways resulting in the formation of a glycosphingolipid, a compound composed of a ceramide backbone covalently linked to at least one carbohydrate moiety.
Identifier: GO:0006688
Synonyms: glycosphingolipid anabolism; glycosphingolipid biosynthesis; glycosphingolipid formation; glycosphingolipid synthesis; glycosylceramide biosynthetic process
Parent terms: is a glycosphingolipid metabolic process; is a glycolipid biosynthetic process; is a sphingolipid biosynthetic process
Child terms with annotated genes: ganglioside biosynthetic process (7)
